Organism: Mus musculus
Source: Enrichr library TargetScan microRNA 2017
Set type: predicted targets of a microRNA
Resource: http://www.targetscan.org/

Genes (1616):
A4galt, Aak1, Aard, Aatk, Abcb5, Abcc1, Abhd10, Abhd14b, Abhd15, Abhd17b, Abhd2, Abhd4, Abhd6, Abl1, Abtb2, Aco2, Acot13, Acsl4, Acsl6, Actn2, Actr2, Acvr1c, Acvr2b, Adam15, Adam17,
Adam19, Adam22, Adamts15, Adamts2, Adamts6, Adcyap1r1, Adgra1, Adgrf3, Adgrf5, Adig, Adipor2, Adora1, Adprh, Adrb3, Aebp2, Afap1, Afdn, Aff2, Aga, Agfg1, Agfg2, Agpat3, Agpat5, Ahctf1, Ahcyl1,
Ahcyl2, Ahi1, Airim, Ak2, Ak4, Akt2, Aldh5a1, Aldh7a1, Alkbh5, Alkbh8, Als2, Amot, Angpt2, Angptl1, Angptl4, Ank3, Ankle2, Ankrd22, Ankrd23, Ankrd26, Ankrd28, Ankrd31, Ankrd44, Ankrd50, Ankrd52,
Ano1, Ano3, Antxr1, Anxa5, Aox1, Ap1g1, Ap2a2, Ap3s2, APCDD1L, Aph1b, Aplnr, Aplp2, Apobec4, Appbp2, Aptx, Aqp4, Arf3, Arhgap25, Arhgap32, Arhgef12, Arhgef2, Arhgef37, Arhgef4, Arid1a, Arid2,
Arl14ep, Arl5a, Arl5b, Arl8b, Arnt2, Arpc5, Arrdc3, Arrdc4, Arvcf, Asb15, Ash1l, Asph, Astn1, Asxl1, Atat1, Atf7, Atf7ip2, Atg4b, Atg9b, Atp10b, Atp2a2, Atp2b2, Atp6v0a2, Atp6v1a, Atp6v1c1,
Atp6v1e1, Atp6v1f, Atp8b1, Atpsckmt, Atrn, Atxn3, Awat2, B3gnt3, B3gnt7, B4galt2, B4galt6, Bag4, Baz2b, Bbof1, Bbs9, Bbx, Bcap29, Bcat1, Bcdin3d, Bcl11a, Bcl2, Bcl2l2, Bclaf3, Bdkrb2, Bdnf,
Bend2, Bend4, Bicd2, Bmf, Bmp3, Bok, Bpnt2, Bptf, Brca1, Brca2, Brms1l, Brpf3, Brwd1, Brwd3, Bsn, Btk, Bud13, C10ORF10, C10ORF105, C10ORF76, C11ORF45, C12ORF74, C14ORF159, C15ORF38-AP3S2, C15ORF56,
C16ORF82, C16ORF86, C17ORF107, C18ORF63, C1ORF116, C1ORF159, C1ORF21, C1ORF216, C1ql4, C1qtnf1, C1qtnf9, C1rl, C22ORF46, C2ORF68, C2ORF88, C3ORF58, C4a, C4b, C4ORF26, C5ORF22, C5ORF47, C5ORF51, C5ORF64, C6ORF201, C8ORF44-SGK3,
C9orf72, Cables1, Cabp7, Cachd1, Cacul1, Cadm2, Cadps2, Cald1, Calhm1, Calml4, Calu, Camk1d, Camk2b, Camkv, Capn9, Cask, Casr, Cast, Cavin2, Cbfb, Cbll1, Ccdc117, Ccdc15, Ccdc174, Ccdc186,
Ccdc33, Ccdc50, Ccdc6, Ccdc86, Ccdc88a, Ccdc89, Ccdc91, Ccdc93, Ccl5, Ccn2, Ccnc, Ccne1, Ccne2, Ccnj, Ccpg1, Ccr2, Ccser1, Cd109, Cd164, Cd226, Cd44, Cd48, Cd93, Cd96, Cd99l2,
Cdc42se1, Cdc50a, Cdc73, Cdh12, Cdh17, Cdh6, Cdhr3, Cdk14, Cdk5r2, Cdk6, Cds2, Cdyl, Ceacam1, Celf1, Celf6, Cemip2, Cend1, Cenpa, Cep104, Cep170, Cep44, Cep63, Cep68, Cep85, Cerkl,
Cers3, Cers6, Cfap44, Cfap97, Ch25h, Champ1, Chd5, Chic1, Chmp1b, Chmp4b, Chn2, Chst14, Chsy3, Cipc, Clcn6, Cldn18, Clec1a, Clec4g, Clip3, Cltc, Clybl, Cmtm4, Cmtm6, Cnga3, Cnih2,
Cntn2, Cntnap4, Coa5, Cog2, Cog5, Col4a3, Cpa4, Cped1, Cplx2, Cpt2, Cptp, Crbn, Crcp, Creb5, Crem, Crls1, Cs, Csf3, Csnk1d, Csrnp1, Ctbp2, Ctns, Cuedc2, Cul3, Cutc,
Cux1, Cxadr, Cxcl9, Cxcr5, Cylc2, Cyria, Cytip, D630045J12Rik, Dach1, Dalrd3, Dbndd1, Dcaf10, Dcaf12l1, Dcaf12l2, Dcaf4, Dcaf5, Dcaf7, Dcakd, Dcbld2, Dclk1, Dcp2, Dcun1d3, Dcun1d4, Dcun1d5, Ddb2,
DDTL, Ddx3x, Ddx52, DDX53, Ddx6, Dennd1b, Derl1, Derl3, Desi2, Dgkb, Dgke, Dhrs11, Dido1, Dlk1, Dlst, Dmbx1, Dmd, Dmrt1, Dmrta2, Dmxl1, Dnajc3, Dnhd1, Dnm3, Dock5, Dok6,
Dok7, Dph3, Dpy19l3, Dpys, Dpysl2, Dpysl3, Dsc2, Dst, Dtna, Dtx4, Dut, Dvl1, Dync1li2, Dynlt5, E2f1, E2f2, E2f3, E2f6, Eaf1, Ece2, Edc3, Edc4, Edem1, Edem2, Edn1,
Efcab14, Efhd2, Ehd4, Eif1ax, Eif2s1, Eif2s2, Eif4e3, Eif5, Eif5a2, Elf4, Elk4, Ell2, Elmo1, Elmod2, Eln, Elovl3, Emb, Emcn, Eml4, Eml6, Emp1, Emp2, Enkur, Enoph1, Enpp5,
Epb41, Epb41l5, Epg5, Epha7, Epm2aip1, Epop, Erg, Erlin2, Erp44, Errfi1, Esr1, Esrp2, Esyt1, Etnppl, Ets1, Evi5, Eya4, F2r, F8, Fam120a, Fam120c, Fam131b, Fam135b, Fam13c, Fam149a,
Fam167a, Fam168a, Fam217b, Fam221b, Fam241a, Fam32a, Fam76b, Fam81a, Fanca, Fastkd2, Fat3, Fbln7, Fbrs, Fbrsl1, Fbxl20, Fbxl3, Fbxo33, Fbxo45, Fbxo8, Fbxw7, Fermt1, Ffar2, Fgb, Fgf11, Fgf15,
Fgf2, Fgf5, Fgfr4, Fhip2b, Fibin, Fkbp1a, Fkbp5, Fli1, Flvcr2, Flywch1, Fnbp1l, Fnip2, Fnta, Fosl2, Foxk2, Foxn1, Foxn2, Foxn3, Fpr1, Frem2, Frk, Frmpd2, Fsip1, Fstl5, Furin,
Fut9, Fxr1, Fzd3, Fzd5, G3bp1, Gabpa, Gabra1, Gabrd, Gabrg2, Gal3st4, Gapvd1, Garem2, Gas1, Gask1b, Gatad2a, Gatad2b, Gbp2, Gcnt2, Gdf11, Gemin7, Gemin8, Gfpt2, Gga1, Ggact, Ghsr,
Gimap4, Gipc3, Glce, Glg1, Gli3, Glis3, Glra4, Glrx, Glyr1, Gm14569, Gmeb2, Gna13, Gnal, Gnaz, Gnb1, Gnb1l, Gng2, Gnpnat1, Golga7b, Golim4, Golm2, Gon7, Gopc, Gosr2, Got2,
Gpc4, Gpd1l, Gpr107, Gpr156, Gpr158, Gpr17, Gpr35, Gpr83, Gprc5b, Gprc5c, Gpx2, Gpx8, Greb1, Grhl2, Grik3, Grin2a, Grk3, Gse1, Gsk3b, Gspt1, Gtpbp2, Guca1a, Gucd1, Gucy2d, Gxylt1,
Gzmb, Habp2, Hace1, Hadhb, Hapln1, Haus6, Hcfc2, Hcls1, Hdac2, Hdac3, Hdac9, Hdx, Heatr9, Heg1, Helz, Hemgn, Herpud1, Hey1, Heyl, Hhat, Hif1an, Hip1, Hk2, Hlcs, Hmg20a,
Hmox2, Hmx1, Hnrnpa3, Hnrnph3, Cpd, Hoxa9, Hoxb3, Hoxb9, Hoxd13, Hoxd4, Hpcal4, Hr, Hrh4, Hs2st1, Hs3st4, Hs6st2, Hsd11b2, Hsf2bp, Hspa4, Hspb7, Htr1f, Hunk, Hus1, Hycc2, Ica1l,
Idh1, Ier5, Ifit1, Ift54, Igf1, Igf1r, Igf2, Igsf1, Igsf10, Igsf9b, Ikzf2, Ikzf4, Il17ra, Il17rb, Il1r1, Il1rn, Il22ra1, Il6st, Ildr2, Inip, Inpp5d, Ints6, Ipo9, Irag1, Irak2,
Irf4, Irf6, Ism1, Ist1, Itgax, Itgb4, Itgbl1, Itprip, Jade2, Jag1, Jarid2, Jcad, Jph2, Jund, Kank1, Kansl2, Kansl3, Katnip, Kbtbd3, Kbtbd4, Kbtbd8, Kcmf1, Kcnc1, Kcne5, Kcnj1,
Kcnj10, Kcnj16, Kcnk10, Kcnk3, Kcnma1, Kcnn3, Kcns2, Kctd7, Kctd9, Kdm5b, Kdsr, KIAA0355, KIAA0825, KIAA1755, Kif12, Kif1b, Kif1c, Kif3b, Klf11, Klf12, Klf13, Klf6, Klhdc1, Klhdc7a, Klhl13,
Klhl18, Klhl30, Klk11, Klk5, Kmt2d, Kpna4, Kpna6, Krt72, KRTAP10-6, KRTAP4-4, Krtap4-7, Krtap4-8, Krtap4-9, Ksr2, L2hgdh, Lamp1, Lamp2, Laptm4b, Larp1, Layn, Lcmt2, Ldlrad4, Lefty2, Lemd2, Lgals8,
Lgalsl, Lgi2, Lgr4, Lhfpl3, Lhx3, Lingo4, Lman1, Lmo4, Lnx1, Loxl4, Lpcat2, Lpgat1, Lpin2, Lpp, Lratd1, Lratd2, Lrch2, Lrp11, Lrp8, Lrrc2, Lrrc57, Lrrc8b, Lrriq3, Lrrtm3, Lsm1,
Lsm11, Lta, Ltbr, Luc7l3, Ly6g5b, Lyn, Lyrm2, Mab21l3, Maco1, Macrod2, Maf, Maf1, Magix, Mak16, Mamdc4, Man1a, Man1a2, Manea, Map1a, Map1lc3b, Map2k4, Map2k7, Map3k1, Map3k21, Gck,
Map7, Mapk9, Mapre1, Mapt, Marchf1, Marchf3, Mark1, Masp1, Mat1a, Matn1, Max, Mbd4, Mbnl3, Mboat1, Mbtd1, Mcc, Mcf2, Mcfd2, Mcm9, Mcrip1, Mctp2, Mcur1, Mdfic, Meaf6, Mecp2,
Med14, Med19, Med30, Megf11, Meox2, Mepe, Mesp1, METTL2A, METTL2B, Mettl9, Mex3b, Mfap3l, Mga, Mgrn1, Mical3, Micu2, Mief1, Miga1, Minar1, Mlf2, Mllt6, Mlxip, Mmadhc, Mmp8, Mms22l,
Morf4l1, Mpig6b, Mprip, Mras, Ms4a1, Ms4a8a, Msl3, Msr1, Msrb1, Mstn, Mta1, Mthfr, Mtmr12, Mtmr3, Mtmr6, Mtmr9, Mtr, Mtss1, Mtx3, Mxi1, Myct1, Myh15, Myh9, Myl9, Mylk,
Mylk4, Myo5a, Myo6, Myom2, Mypop, Myrf, Myt1, Myt1l, Myzap, Mzt1, N4bp2l1, N4bp2l2, N4bp3, Naa25, Naaladl2, Nab1, Naif1, Nalf1, Nampt, Nanos2, Nap1l1, Nap1l2, Napb, Nav1, Ncam2,
Ncaph2, Ncbp1, Ncbp3, Nccrp1, Nckap5l, Nckipsd, Ndp, Nectin4, Nedd4, Nek7, Neurod4, Neurog2, Nexmif, Nf1, Nf2, Nfil3, Nfkbil1, Nhlh1, Nhlrc2, Nin, Nipsnap3a, Nkd1, Nkiras1, Nkx2-5, Nkx3-1,
Nln, Nlrc3, Nmnat2, Nmt2, Nmur1, Nolc1, NOTCH2NL, Npl, Cnp, Nptn, Nptx2, Npy2r, Nr1d2, Nr2c1, Nr3c1, Nr5a2, Nras, Nrip1, Nsd1, Nsd2, Nsf, Nsun2, Nsun4, Nsun6, Nt5dc1,
Ntaq1, Ntf5, Ntn1, Ntrk2, Ntrk3, Nuak1, Nubpl, Nudcd2, Nudcd3, Nudt11, Nudt16, Nudt19, Nuggc, Numb, Nup58, Nutf2, Nxn, Oc90, Ogn, Ogt, Olfml1, Olfml2a, Olr1, Onecut1, Onecut2,
Oprl1, Orc5, Ormdl1, Ormdl3, Osbpl2, Osbpl3, Osbpl6, Otor, Otulin, Ovol1, P3h2, Pabir2, Pabpc1l2a, Pabpc1l2b, Paip2b, Pak5, Papln, Pappa, Pappa2, Papss1, Papss2, Pard3b, Parp10, Pate1, Pax9,
Paxbp1, Pbrm1, Pbx1, Pcdh11x, PCDH11Y, Pcdh18, Pcdh20, Pcdh7, Pcdhb12, Pcmtd1, Pcmtd2, Pcnx4, Pcyox1, Pdcd6ip, Pde11a, Pde4b, Pde5a, Pdgfrb, Pdha1, Pdhx, Pdk3, Pdk4, Pdlim3, Pdlim5, Pdpk1,
Pdzk1ip1, Peg10, Peli1, Pex26, Pex7, Pfkfb2, Pfkfb4, Pgap1, Pgm2l1, Pgpep1l, Pgr, Phf14, Phf20l1, Phf24, Phf6, Phlpp2, Phtf2, Pigv, Pik3c2a, Pik3ca, Pikfyve, Pisd, Pitpna, Pitpnm2, Pitpnm3,
Pja2, Pkia, Pkig, Pkn2, Pla2g3, Plagl2, Plaur, Plcd1, Plcxd2, Plcxd3, Plekha2, Plekha5, Plekhb1, Plekhh1, Plekhs1, Plp1, Plpp5, Plxna4, Plxnc1, Pmepa1, Pml, Pmp2, Pnkd, Pnma8a, Pnma8b,
Pnp, Pnpla5, Pnrc1, Pogz, Poldip3, Polr2g, Polr2m, Popdc1, Ppa1, Ppara, Ppargc1b, Ppil2, Ppm1a, Ppm1b, Ppp1cb, Ppp1r1a, Ppp1r3d, Ppp1r9a, Ppp2r3a, Ppp2r5c, Ppp2r5e, Pptc7, PQLC2L, Praf2, Prcc,
Prelp, Prepl, Prickle2, Prkab1, Prkar2b, Prkcb, Prkcsh, Prkd1, Prpf39, Prpf40a, Prr13, Prrc2b, Prrg1, Prrx1, Prss23, Psd2, Psen1, Psenen, Psip1, Psmc2, Psmd13, Psmf1, Ptar1, Ptdss2, Ptges3,
Ptpmt1, Ptprb, Ptprd, Lars1, Ptprr, Pvrig, Pwp2, Qser1, Rab3b, Rab3gap2, Rab3il1, Rab8a, Rad18, Rad23b, Rad51d, Ralgapa2, Ralgapb, Ralgps1, Ralgps2, Ramp1, Rap1a, Rap2b, Rapgef1, Rapgef2, Rapgef5,
Rapgefl1, Raph1, Rasal2, Rassf6, Raver2, Rbl2, Rbm22, Rbm33, Rbpj, Rdh5, Recql5, Reep3, Reep5, Retsat, Rexo1, Rfx5, Rgs12, Rgs17, Rgs7bp, Rhag, Rhoa, Rhog, Rhoq, Ric8b, Rictor,
Rimklb, Rims1, Rims3, Rims4, Rassf4, Rnaseh2c, Rnd2, Rnf122, Rnf125, Rnf169, Rnf180, Rnf2, Rnf26, Rnf38, Rnf40, Rnf41, Rnft1, Robo2, Ror1, Rpa1, Rps6kl1, Rrm2b, Rrp12, Rrp15, Rsph10b,
Rtl8b, Rtn2, Rundc1, Rxra, Ryr2, Sack1e, Sanbr, Sass6, Saxo6, Sbf1, Sbk1, Sc5d, Scamp1, Cd36, Scarb2, Scd1, Scel, Scn3a, Scn3b, Scn4a, Scn9a, Scrn3, Sdhc, Sec22c, Sec24a,
Secisbp2l, Seh1l, Selenot, Sell, Sema3c, Sema3d, Sema3g, Sema5a, Septin1, Septin11, Septin5, Septin7, Septin9, SERF1A, SERF1B, Serinc1, Serinc5, Serpinf1, Sestd1, Setd6, Sf3b5, Sftpb, Sfxn3, Sgcd, Sgk2,
Sgk3, Sgpl1, Sgtb, Sh3bgrl2, Sh3bp2, Sh3gl1, Sh3glb1, Sh3pxd2b, Sh3tc2, Shc3, She, Shisa6, Shroom2, Shroom3, Siglec1, Sin3a, Sipa1l2, Slain2, Slbp, Slc11a2, Slc12a6, Slc14a1, Slc15a2, Slc16a2, Slc16a6,
Slc17a4, Slc17a5, Slc19a2, Slc22a6, Slc25a10, Slc25a13, Slc25a28, Slc25a33, Slc26a1, Slc26a7, Slc2a3, Slc35a5, Slc35d1, Slc35e2, SLC35E2B, Slc35g1, Slc36a1, Slc36a4, Slc37a4, Slc41a1, Slc4a4, Slc5a12, Slc5a3, Slc5a9, Slc6a2,
Slc6a6, Slc7a14, Slc7a6, Slc7a8, Sln, Smad2, Smagp, Smap1, Smarca2, Smarcc2, Smim15, Smoc1, Smurf2, Smyd5, Snap25, Sned1, Snx20, Snx27, Socs5, Sod3, Sorbs1, Sorcs1, Xdh, Sox6, Spast,
Spata13, Spats2l, Spcs2, Specc1l, Spg11, Spg7, Spin1, Spns2, Spo11, Spon1, Spon2, Spsb1, Sptlc1, Sptssa, Srd5a2, Srek1ip1, Srpra, Srrm4, Srsf10, Srsf5, Ssh1, Sspn, St6gal2, St6galnac4, St8sia2,
St8sia3, Stac2, Stat1, Stat2, Stimate, Stk17b, Stk26, Stk35, Stk4, Stn1, Ston1, Strn, Stt3a, Stx12, Stx16, Stx3, Stxbp5l, Stxbp6, Suds3, Sun2, Suv39h1, Sv2a, Swap70, Syn2, Syncrip,
Syngr1, Synj2bp, Synrg, Sypl1, Syt7, Syt9, Syvn1, Szrd1, Tacc1, Taf4b, Taf7l, Tanc1, Taok1, Tapt1, Tars3, Tbc1d7, Tbl1x, Tbl1xr1, Tbx18, TCEAL4, Tceanc2, Me1, Tcf21, Tcf4, Tdrd1,
Tdrkh, Tef, Tenm4, Tent4b, Tesk2, Tex15, Tex261, Tex9, Tfrc, Tgfb1i1, Tgfb2, Tgfb3, Tgfbr2, Tgfbr3, Tgoln2, Themis, Thsd4, Thsd7a, Thumpd1, Tiam1, Tiam2, Tk2, Tll2, Tln2, Tmc1,
Tmcc2, Tmem100, Tmem106b, Tmem119, Tmem125, Tmem151b, TMEM155, Tmem167, Tmem170b, Tmem179, Tmem182, Tmem198, Tmem242, Tmem245, Tmem25, Tmem255a, Tmem26, Tmem263, Tmem267, Tmem41a, Tmem47, Tmem65, Tmem8b, Tmem95, Tmem9b,
Tmigd1, Tmod3, Tmtc3, Tmx3, Tmx4, Tnfaip1, Tnfsf4, Tnip2, Tnks2, Tnpo2, Tnrc6b, Tns3, Tomm5, Topbp1, Tor2a, Tph2, Tpra1, Tpst2, Trabd, Traf3, Tram1, Trappc10, Trappc11, Trarg1, Trdn,
Treml4, Trerf1, Trib3, Tril, Trim14, Trim2, Trim32, Trim33, Trim35, Trim44, TRIM73, TRIM74, Triqk, Trmt61a, Trmt9b, Trpm5, Trpm7, Tshz2, Tspan10, Tspan18, Tspyl1, Ttc28, Ttc32, Tti1, Ttll12,
Ttr, Tuba1c, Tube1, Tulp4, Tusc1, Twf2, Txlna, Txlnb, U2surp, Ubap1, Ube2d3, Ube2g1, Ube2h, Ube2q1, Ube2w, Ube4a, Ubn1, Ubqln4, Ubxn2a, Ugt3a1, Uhmk1, Unc119b, Unc5b, Unc5c, Usp13,
Usp14, Usp15, Usp3, Usp30, Usp32, Usp33, Usp37, USP6, Usp6nl, Usp8, Usp9x, Utp25, Uts2b, Vamp3, Vangl1, Vapb, Vat1, Vax1, VDAC1P5, Vdr, Vezf1, Vmp1, Vps13a, Vps26b, Vps29,
Vps37c, Vsir, Wbp2nl, Wdcp, Wdhd1, Wdr20, Wdr33, Wdr5, Wdr72, Wdr82, Wfikkn2, Wnk1, Wnk3, Wnt2b, Wnt3a, Wnt5a, Wscd1, Xiap, Xkr5, Xpr1, Rad51, Xrcc6, Xxylt1, Yaf2, Yap1,
Yeats2, Yeats4, Ypel1, Ythdc2, Ythdf3, Yy2, Zbed4, Zbtb10, Zbtb39, Zbtb40, Zbtb43, Zbtb46, Zbtb6, Zbtb7b, Zc3h11a, Zc3h4, Zcchc10, Zcchc24, Zdhhc12, Zdhhc23, Zdhhc3, Zeb1, Zfp112, Zfp14, Zfp148,
Zfp185, Zfp202, Zfp24, Zfp280c, Zfp280d, Zfp319, Zfp329, Zfp36l1, Zfp407, Zfp445, Zfp507, Zfp592, Zfp609, Zfp618, Zfp652, Zfp654, Zfp69, Zfp711, Zfp74, Zfp90, Zfp93, Zfyve19, Zfyve27, Zkscan3, Zkscan8,
Zmym2, Zmym5, ZNF169, ZNF233, ZNF236, ZNF282, ZNF3, ZNF384, ZNF530, ZNF558, ZNF572, ZNF606, ZNF780A, ZNF783, Zranb1, Zswim2

Gene list: mmu-miR-5108
